Disease: holoprosencephaly 7
Species: Xenopus tropicalis
Database: Alliance of Genome Resources disease annotations
Description: A holoprosencephaly that has material basis in heterozygous mutation in the PTCH1 gene on chromosome 9q22.
Identifier: DOID:0110876
Synonyms: HPE7
Parent terms: is a autosomal dominant disease; is a holoprosencephaly
Evidence codes: IEA electronic annotation

Associated genes (1):
- ptch1 (patched 1): implicated via orthology, IEA based on PTCH1 (Hsa)
